Organism: Homo sapiens
Source: miEAA, miRWalk GO mature

microRNAs (98):
hsa-miR-200a-3p, hsa-miR-141-3p, hsa-miR-96-5p, hsa-miR-15b-5p, hsa-miR-192-5p, hsa-miR-151a-5p, hsa-miR-10a-5p, hsa-miR-374b-5p, hsa-miR-140-5p, hsa-miR-125b-5p, hsa-miR-146b-5p, hsa-miR-191-5p, hsa-miR-628-3p, hsa-miR-205-5p, hsa-miR-222-3p, hsa-miR-375-3p, hsa-miR-324-5p, hsa-miR-1180-3p, hsa-miR-31-3p, hsa-miR-331-3p, hsa-miR-20b-5p, hsa-miR-106b-5p, hsa-miR-92a-3p, hsa-let-7a-5p, hsa-miR-15a-3p,
hsa-miR-98-5p, hsa-miR-454-5p, hsa-miR-106a-5p, hsa-miR-93-5p, hsa-miR-186-5p, hsa-miR-138-5p, hsa-miR-23b-3p, hsa-miR-155-5p, hsa-miR-340-5p, hsa-miR-146a-5p, hsa-miR-101-3p, hsa-miR-34b-5p, hsa-miR-29c-3p, hsa-miR-940, hsa-miR-218-5p, hsa-miR-18a-5p, hsa-miR-590-3p, hsa-miR-200b-3p, hsa-miR-23a-3p, hsa-miR-193b-3p, hsa-miR-33a-5p, hsa-let-7b-5p, hsa-miR-221-3p, hsa-miR-423-5p, hsa-miR-630,
hsa-miR-15a-5p, hsa-miR-324-3p, hsa-miR-34a-3p, hsa-miR-542-3p, hsa-miR-744-5p, hsa-miR-145-5p, hsa-miR-132-3p, hsa-miR-30c-5p, hsa-miR-148b-3p, hsa-miR-204-5p, hsa-miR-149-5p, hsa-miR-19b-1-5p, hsa-miR-30a-5p, hsa-miR-215-5p, hsa-miR-7-5p, hsa-miR-34c-5p, hsa-miR-181b-5p, hsa-miR-181a-5p, hsa-miR-129-5p, hsa-miR-26b-5p, hsa-miR-143-3p, hsa-miR-200c-3p, hsa-miR-9-5p, hsa-miR-26a-5p, hsa-miR-29b-3p,
hsa-miR-16-5p, hsa-miR-1-3p, hsa-miR-378a-3p, hsa-miR-133a-3p, hsa-miR-30e-5p, hsa-miR-335-5p, hsa-miR-29a-3p, hsa-miR-625-5p, hsa-miR-429, hsa-let-7e-5p, hsa-miR-128-3p, hsa-miR-199a-5p, hsa-miR-17-5p, hsa-miR-103a-3p, hsa-let-7f-5p, hsa-miR-210-3p, hsa-miR-21-5p, hsa-miR-129-2-3p, hsa-miR-760, hsa-miR-615-3p, hsa-miR-484, hsa-miR-124-3p, hsa-miR-30b-5p

microRNA set: GO0090263 positive regulation of canonical wnt receptor signaling pathway
